# hsa-miR-342-5p

Organism: Homo sapiens
Source: DIANA-TarBase v9

Targets supported by CLASH (3):
- NFE2L1 (NFE2 like bZIP transcription factor 1)
- MCMBP (minichromosome maintenance complex binding protein)
- AKR1B1 (aldo-keto reductase family 1 member B)

Targets supported by CLASH, HITS-CLIP (2):
- MT-ND2 (mitochondrially encoded NADH dehydrogenase 2)
- SMARCA4 (SWI/SNF related BAF chromatin remodeling complex subunit ATPase 4)

Targets supported by CLASH, PAR-CLIP (1):
PSMC1

Targets supported by HITS-CLIP (965):
AAK1, AARSD1, ABCC2, ABCD3, ABCF2-H2BK1, ABHD17C, ABHD2, ABHD4, ABI2, ABLIM2, ABTB3, ACACA, ACAP2, ACLY, ACO2, ACSL4, ACTB, ACTR8, ADD1, ADD2, ADGRB3, ADGRG6, ADGRL1, ADIPOQ, ADISSP,
AFAP1, AFAP1L2, AFF2, AFF4, AGAP2, AGBL5, ALDH18A1, ALG13, ALKBH5, ALS2CL, AMBRA1, AMPD2, ANAPC1, ANK3, ANKHD1, ANKHD1-EIF4EBP3, ANKRD11, ANKRD13D, ANKRD42, ANKRD52, ANKS1A, ANXA2, ANXA5, ANXA6, ANXA7,
AP1G1, AP2A2, AP2B1, AP3D1, AP5B1, APBA1, APBB1, API5, APOL6, APP, APPBP2, AQR, ARFGAP2, ARHGAP11A, ARHGAP18, ARHGAP26, ARHGAP29, ARHGEF12, ARHGEF4, ARID1B, ARID2, ARID5B, ARIH1, ASB1, ASPNAT,
ASXL1, ASXL3, ATF3, ATG101, ATG13, ATN1, ATOSB, ATP13A1, ATP1A4, ATP5F1B, ATP5PD, ATP6V0A1, ATP6V1A, ATP8A1, ATXN10, ATXN1L, ATXN2, ATXN7L2, ATXN7L3B, AXIN1, B3GLCT, B4GALT4, B4GAT1, BACE1, BACH2,
BAG1, BAZ1B, BCAS1, BCL11B, BCL7B, BID, BIVM, BIVM-ERCC5, BLNK, BLTP1, BLTP2, BMP4, BMP7, BMPR2, BOD1L1, BORA, BRD2, BRD4, BRINP3, BRMS1, BSN, BTBD7, BUB3, C11orf68, C1QBP,
CAB39, CADM2, CADM3, CALM3, CAMTA1, CAND1, CAP2, CAPZA1, CAV1, CBFA2T2, CBLL1, CBX5, CCAR2, CCDC28A, CCNA2, CCND1, CCT3, CDC14B, CDC25B, CDH10, CDH7, CDK14, CDK19, CDKL5, CDKN3,
CDON, CDS2, CEBPB, CEBPG, CELF4, CELSR2, CEMIP2, CENPN, CEP120, CEP43, CEP95, CERS2, CFDP1, CHD4, CHDH, CHEK1, CHID1, CHL1, CHMP5, CIAO2A, CIART, CKB, CLASP2, CLTC, CMIP,
CNKSR2, CNOT6L, CNOT9, CNPY2, CNTN1, CNTROB, COL25A1, COL26A1, COL4A2, COL5A1, COPG1, COPG2, CORO1B, CORO1C, CORO2B, COX11, CPB1, CPLX2, CPSF2, CPSF6, CPT1A, CREB1, CREB3L2, CRTC1, CRYL1,
CSDE1, CSNK2A1, CSNK2A3, CSRNP2, CSRNP3, CSRP1, CYFIP2, CYP20A1, DAPK3, DCLK1, DCP1B, DCX, DDB1, DDB2, DDX17, DDX31, DDX46, DENND2B, DENND4C, DHRS11, DIABLO, DICER1, DIP2B, DLGAP1, DMXL1,
DMXL2, DNAH9, DNAJA4, DNAJC2, DNM1, DNMT3A, DNPH1, DOC2B, DOCK3, DPYSL2, DPYSL5, DSC1, DST, DSTN, DTNA, DUSP1, DUSP6, DYNC1I2, DYNLL2, DYRK1A, E2F3, ECT2, EEF1G, EEF2, EFL1,
EGR1, EHMT2, EIF2A, EIF2AK3, EIF3H, EIF4A1, EIF4G1, EIF4G3, ELK1, ELL2, EML5, EMSY, ENAH, ENO1, ENSA, ENSG00000100101, ENSG00000255508, ENSG00000255639, ENSG00000255872, ENSG00000256861, ENSG00000258466, ENSG00000258790, ENSG00000262304, ENSG00000262660, ENSG00000266953,
ENSG00000267618, ENSG00000267699, ENSG00000269179, ENSG00000273259, ENSG00000282034, ENSG00000285130, ENSG00000285238, ENSG00000285827, ENSG00000285953, ENSG00000289027, ENSG00000289517, ENSG00000290180, ENSG00000290315, ENTPD4, ENTPD6, EPB41L1, EPG5, EPHA5, EPHB4, EPN3, ERLEC1, ERMP1, ERP29, ESPN, ESR1,
ESS2, ETHE1, EWSR1, EZH1, FADS1, FAM107A, FAM120A, FAM171B, FAM177A1, FAM216A, FAM8A1, FANCL, FASN, FASTKD4, FAT1, FAT3, FBH1, FBXL18, FBXL20, FBXO11, FBXO46, FBXW11, FBXW2, FBXW4, FDPS,
FGFR1, FKBP15, FKBP1B, FLCN, FLNB, FLT1, FLVCR1, FNBP1L, FOSL2, FOXP4, FRAS1, FRMD5, FTO, FUT8, FYCO1, FYN, FZR1, GABPB2, GABRB2, GALNS, GALNT6, GAPDH, GAREM1, GARNL3, GARS1,
GATA3, GATD1, GCN1, GCNT4, GFRA1, GGCT, GHITM, GIT1, GLUL, GLYR1, GMFB, GNB1, GOLPH3, GORASP2, GPAA1, GPATCH1, GPATCH8, GPI, GPM6A, GPR139, GPR161, GPS1, GPT2, GPX4, GREB1,
GRID2, GRIN2B, GRK2, GRM3, GTF3C2, GTF3C3, H2AC14, H4C1, H4C4, HADHA, HDAC5, HEATR6, HERC4, HES1, HID1, HIVEP1, HNRNPH3, HNRNPUL2, HOXC10, HP1BP3, HPCAL1, HS3ST5, HSD17B10, HSPA2, HSPG2,
HTT, HUWE1, IARS2, ID2, IDS, IL13RA1, IL33R, IL6ST, ILF3, ILKAP, INPPL1, INSIG2, INTS1, INTS2, INTS3, IPMK, IPO7, IRS1, ITFG1, ITGA1, ITGB1BP1, ITPR1, JAK1, JARID2, JPH1,
JUNB, KANSL1, KBTBD6, KBTBD7, KCNA6, KCND2, KCND3, KCNMA1, KCNT2, KDELR1, KDM3B, KDM6B, KHSRP, KIAA0930, KIAA1217, KIDINS220, KIF13A, KIF1B, KIF22, KLF7, KLHDC8B, KLHL11, KMT2A, KMT2C, KPNA4,
L3MBTL2, LAMC2, LDB1, LEF1, LIMA1, LITAF, LOC128125816, LPCAT3, LPGAT1, LPP, LRFN4, LRIG2, LRP2, LSM14A, LSR, LTBP4, LYPD6, LZTS3, MAGED1, MAGED2, MAGEE1, MAGI1, MAN2A1, MAP2, MAP3K11,
MAP3K13, MAP4, MAPK8IP1, MAPK8IP2, MAPRE3, MAST2, MAST4, MB21D2, MBNL1, MCM2, MCM3AP, MCM4, MCM8, MED13L, MEF2C, MEN1, MET, MEX3A, MFAP3L, MFGE8, MFSD2B, MKNK2, MKS1, MKX, MLLT3,
MLLT6, MMP2, MON1A, MON1B, MORC2, MPI, MPPED1, MRPL12, MRPL4, MRPL43, MRPS18B, MRPS25, MRTFB, MSH6, MSI2, MT-ATP6, MTA1, MTF1, MTFMT, MTRR, MTX3, MYCBP2, MYG1, MYH10, MYL12A,
MYO10, MYO1E, MYO9A, NAA25, NAA50, NACC1, NALF1, NARF, NAV1, NAV3, NCBP3, NCKIPSD, NCOA4, NCOR1, NCOR2, NDOR1, NDRG4, NDUFA9, NEB, NECTIN3, NEGR1, NEIL3, NEMP1, NET1, NETO2,
NEXMIF, NFASC, NFAT5, NFIX, NFKBIL1, NHLRC3, NID1, NOL4L, NOTCH1, NOTCH2, NOTCH3, NOVA1, NPAT, NPLOC4, NPY, NRBP1, NRXN2, NT5DC2, NUDT3, NUP153, NUP62, NXPH4, ODF2, OGA, OLA1,
OLFM1, ONECUT1, ORC2, OS9, OSBP, OSBPL2, OSBPL6, OTUB1, OXA1L, OXSR1, PAFAH1B1, PAN3, PC, PCDH1, PCDH9, PCGF5, PCLO, PDE1C, PDS5B, PDXK, PDZD8, PEDS1-UBE2V1, PEG10, PEMT, PGK1,
PHACTR4, PHB1, PHF12, PHF8, PHGDH, PHKA2, PHPT1, PIAS1, PIGR, PIGU, PIK3IP1, PIK3R3, PIP4K2C, PIP4P2, PKD1, PLBD2, PLCB1, PLCH1, PLOD1, PLPP2, PLRG1, PLXNA2, PLXNB2, PM20D2, PNMA1,
POGK, POGZ, POLDIP3, POLK, POLR1A, POLR2L, POP7, POPDC3, PPIP5K2, PPME1, PPP1CB, PPP1R12B, PPP1R12C, PPP1R2, PPP2R1A, PRKACA, PRKAR2A, PRKCB, PRKCD, PRKDC, PRORP, PRPF19, PRR12, PRRC1, PRRC2A,
PRRC2C, PSMA7, PSMB2, PSMC4, PSMD1, PTGES3L-AARSD1, PTP4A2, PTPN3, PTPRB, PTPRJ, PTPRU, PTPRZ1, PUM1, PURA, PURB, PURG, PXK, QRICH1, QRSL1, QSER1, RACGAP1, RAE1, RAF1, RAI1, RALGAPB,
RALGPS1, RAP1GAP, RAP2B, RBM14-RBM4, RBM25, RBM28, RCAN2, REL, REPS2, RETREG1, RFC1, RFFL, RFTN1, RFX1, RFX7, RGP1, RGPD8, RGS11, RIC3, RICTOR, RIMS2, RLIM, RNF169, RNF185, RNF217,
RNF25, RNF4, ROBO1, RPL35A, RPL41, RPRD1A, RPS10-NUDT3, RPS14, RPS6KA3, RPS6KB1, RPS6KB2, RREB1, RRM1, RSPO3, RSRC2, RTN4RL1, RUNX1T1, RUVBL1, RXRA, SACK1D, SALL1, SATB1, SBNO1, SCAF11, SCML2,
SCN1A, SCN1B, SCN8A, SDC3, SDF2L1, SEC23B, SEC24A, SEC24C, SEC31A, SECISBP2L, SEMA4G, SENP1, SENP3-EIF4A1, SENP7, SEPTIN11, SERBP1, SERPINA3, SERPINH1, SETBP1, SETD7, SEZ6L2, SF3B1, SF3B2, SF3B4, SFN,
SFT2D2, SGIP1, SH3D19, SHB, SHISA9, SHPK, SHROOM3, SIDT2, SIPA1L1, SKI, SLAIN1, SLC25A24, SLC27A1, SLC36A1, SLC39A14, SLC44A2, SLC4A4, SLC6A15, SLC6A6, SLC71A2, SLC75A1, SLC7A2, SLC9A1, SLC9C2, SLITRK1,
SLU7, SLX4IP, SMAD4, SMAD5, SMAP1, SMARCD2, SMC2, SMCHD1, SMG5, SMPD1, SNX30, SOX2, SP3, SPAG9, SPECC1, SPECC1L, SPECC1L-ADORA2A, SPEN, SPON1, SPTBN1, SPTLC2, SRCAP, SREBF2, SRF, SRPRA,
SRSF10, SSBP3, SSR4, SST, ST14, STAM2, STAU1, STC1, STK35, STK36, STK38L, STK39, STMN3, STX16, STX1B, SUCLG1, SUPT16H, SUSD1, SYN1, SYNE2, SYNJ1, SYNJ2BP, SYNPR, TAB3, TACC2,
TADA2A, TAF11, TAF1C, TAF4, TAF6, TANC2, TBL1XR1, TBP, TCF20, TCF4, TEAD4, TENM1, TEX10, TFAP2A, TFDP1, THOC3, THRAP3, THRB, THSD4, TIAM2, TIRAP, TMED4, TMEM120B, TMEM130, TMEM131L,
TMEM132D, TMEM147, TMEM54, TMEM63B, TNFRSF1A, TNKS, TNPO1, TNPO2, TNRC6C, TOP1, TP53INP1, TP53INP2, TPM3, TPR, TPX2, TRAF7, TRANK1, TRAPPC2L, TRAPPC9, TRIM32, TRIT1, TRMT1L, TRPM7, TRPS1, TRRAP,
TSC1, TSC22D2, TTC3, TTC9, TTLL12, TTLL5, TUBA1B, TUBB4A, TUBG1, TUG1, TUT1, TXNRD1, TYRO3, UBAC2, UBAP2L, UBE2H, UBE2V1, UBE2Z, UNC13A, UNC13B, UNC50, UQCRC1, USP1, USP11, USP5,
USP9X, UTP20, VAC14, VAMP7, VARS1, VAV2, VGF, VIPAS39, VIRMA, VPS11, VPS16, VPS39, VPS53, VTI1B, WAC, WASHC4, WDFY3, WDPCP, WDR43, WDR47, WDR70, WDR81, WEE1, XPO1, XPR1,
YAP1, YTHDF3, YWHAB, YWHAZ, YY1, ZBED4, ZBTB11, ZC3H12C, ZC3H14, ZCCHC3, ZDHHC14, ZDHHC22, ZDHHC9, ZER1, ZFHX3, ZFP14, ZFP37, ZFTA, ZFYVE26, ZHX2, ZHX3, ZKSCAN1, ZMIZ1, ZMYND19, ZNF106,
ZNF213, ZNF292, ZNF385A, ZNF398, ZNF462, ZNF48, ZNF532, ZNF652, ZNF667, ZNF70, ZNRF1, ZSCAN22, ZSWIM6, ZXDA, ZYX

Targets supported by HITS-CLIP, PAR-CLIP (92):
- ABCB10 (ATP binding cassette subfamily B member 10)
- ABCF2 (ATP binding cassette subfamily F member 2)
- ACVR2B (activin A receptor type 2B)
- ADAR (adenosine deaminase RNA specific)
- ANKRD46 (ankyrin repeat domain 46)
- ANKRD50 (ankyrin repeat domain 50)
- ARID1A (AT-rich interaction domain 1A)
- ASH1L (ASH1 like histone lysine methyltransferase)
- ASNS (asparagine synthetase (glutamine-hydrolyzing))
- BIRC6 (baculoviral IAP repeat containing 6)
- CAMTA2 (calmodulin binding transcription activator 2)
- CCNB1 (cyclin B1)
- CCND2 (cyclin D2)
- CCNT1 (cyclin T1)
- CHD7 (chromodomain helicase DNA binding protein 7)
- CHERP (calcium homeostasis endoplasmic reticulum protein)
- CITED2 (Cbp/p300 interacting transactivator with ED-rich tail 2)
- CNOT1 (CCR4-NOT transcription complex subunit 1)
- CXXC5 (CXXC finger protein 5)
- DDX5 (DEAD-box helicase 5)
- DEDD (death effector domain containing)
- DYNC1H1 (dynein cytoplasmic 1 heavy chain 1)
- EIF2AK1 (eukaryotic translation initiation factor 2 alpha kinase 1)
- EIF4G2 (eukaryotic translation initiation factor 4 gamma 2)
- ERGIC1 (endoplasmic reticulum-golgi intermediate compartment 1)
- EXT1 (exostosin glycosyltransferase 1)
- FAM120C (family with sequence similarity 120 member C)
- FAM222B (family with sequence similarity 222 member B)
- FOXJ3 (forkhead box J3)
- GATAD2B (GATA zinc finger domain containing 2B)
- GFPT1 (glutamine--fructose-6-phosphate transaminase 1)
- GIGYF1 (GRB10 interacting GYF protein 1)
- GLCCI1 (glucocorticoid induced 1)
- GNAI3 (G protein subunit alpha i3)
- GOPC (golgi associated PDZ and coiled-coil motif containing)
- GSK3A (glycogen synthase kinase 3 alpha)
- HAPSTR1 (HUWE1 associated protein modifying stress responses)
- HECTD3 (HECT domain E3 ubiquitin protein ligase 3)
- HSPH1 (heat shock protein family H (Hsp110) member 1)
- IKBKB (inhibitor of nuclear factor kappa B kinase subunit beta)
- INO80D (INO80 complex subunit D)
- KRIT1 (KRIT1 ankyrin repeat containing)
- LCOR (ligand dependent nuclear receptor corepressor)
- LMNB1 (lamin B1)
- LMNB2 (lamin B2)
- LTN1 (listerin E3 ubiquitin protein ligase 1)
- MACF1 (microtubule actin crosslinking factor 1)
- MAP1B (microtubule associated protein 1B)
- MAPK1IP1L (mitogen-activated protein kinase 1 interacting protein 1 like)
- MARF1 (meiosis regulator and mRNA stability factor 1)
- MED1 (mediator complex subunit 1)
- MEF2D (myocyte enhancer factor 2D)
- MMS19 (MMS19 cytosolic iron-sulfur assembly component)
- MT-ND5 (mitochondrially encoded NADH dehydrogenase 5)
- MTHFD2 (methylenetetrahydrofolate dehydrogenase (NADP+ dependent) 2, methenyltetrahydrofolate cyclohydrolase)
- MTOR (mechanistic target of rapamycin kinase)
- NBEA (neurobeachin)
- NCOA6 (nuclear receptor coactivator 6)
- NFE2L2 (NFE2 like bZIP transcription factor 2)
- NFIA (nuclear factor I A)
- NR3C1 (nuclear receptor subfamily 3 group C member 1)
- PAPOLA (poly(A) polymerase alpha)
- PHC3 (polyhomeotic homolog 3)
- PPP1R12A (protein phosphatase 1 regulatory subunit 12A)
- PRMT5 (protein arginine methyltransferase 5)
- PRPF8 (pre-mRNA processing factor 8)
- PTBP1 (polypyrimidine tract binding protein 1)
- RBM12 (RNA binding motif protein 12)
- RHOBTB3 (Rho related BTB domain containing 3)
- RPRD2 (regulation of nuclear pre-mRNA domain containing 2)
- RUFY3 (RUN and FYVE domain containing 3)
- SAP130 (Sin3A associated protein 130)
- SEPTIN2 (septin 2)
- SETD5 (SET domain containing 5)
- SLC12A5 (solute carrier family 12 member 5)
- SMAD2 (SMAD family member 2)
- SP1 (Sp1 transcription factor)
- STXBP1 (syntaxin binding protein 1)
- SYMPK (symplekin scaffold protein)
- TGFBR3 (transforming growth factor beta receptor 3)
- TRIB1 (tribbles pseudokinase 1)
- WDR48 (WD repeat domain 48)
- WHAMM (WASP homolog associated with actin, golgi membranes and microtubules)
- WNK1 (WNK lysine deficient protein kinase 1)
- YWHAQ (tyrosine 3-monooxygenase/tryptophan 5-monooxygenase activation protein theta)
- ZBTB41 (zinc finger and BTB domain containing 41)
- ZFP36L1 (ZFP36 like 1 zinc finger CCCH-type)
- ZMYM3 (zinc finger MYM-type containing 3)
- ZNF253 (zinc finger protein 253)
- ZNF451 (zinc finger protein 451)
- ZNF608 (zinc finger protein 608)
- ZNF609 (zinc finger protein 609)

Targets supported by PAR-CLIP (467):
AARS1, ABHD18, ABL2, ABLIM1, ACBD3, ACIN1, ADNP, AFTPH, AIFM2, ALDH1B1, ALK, AMMECR1L, AMZ2, ANAPC16, ANKRA2, ANO5, ANXA11, APOBEC3A, APPL1, ARF1, ARHGAP17, ARL5B, ARMC1, ARMC8, ASMTL,
ATL2, ATP1B1, ATP6AP2, ATP6V0D1, AVL9, BAZ2A, BBX, BCKDK, BCL2L13, BCL3, BCLAF1, BRAT1, BRIP1, BSG, BTF3L4, BTG3, BTLA, BZW2, C2CD2, C6orf132, CBX3, CCDC186, CCDC6, CCNE2, CCNJ,
CCNK, CCSER1, CDC73, CDCA4, CDKN1A, CENPF, CEP68, CFL1, CFL2, CHD6, CHD9, CIT, CKAP5, CLIC4, CLINT1, CLK1, CLNS1A, CLTA, CNNM2, COPS2, COPZ1, COX15, CPEB2, CPT2, CREBBP,
CREBL2, CREBRF, CSNK2A2, CTIF, CUEDC1, CUL4B, CUL7, CUX1, CWC27, CXorf38, DCAF12, DCAF7, DCLRE1C, DCUN1D5, DDX39B, DDX3X, DDX42, DDX47, DECR1, DENND11, DERL1, DGKG, DHX15, DHX30, DIAPH1,
DLG1, DMTF1, DNAJB1, DNHD1, DOCK2, DOP1A, DPF2, DPP8, DRG1, DSE, DUOX1, DUSP10, DUSP28, DUSP5, DYNLRB1, ECH1, EFNA5, EHBP1, EIF4ENIF1, EIF5A, ELAVL1, ELOA, ELOVL1, ENSG00000284773, EPB41,
ERVK3-1, ETFA, EVL, EXOC7, EXPH5, FAM222A, FAM234B, FANCB, FBN1, FBXO42, FEM1B, FGD3, FMNL3, FNDC3B, FOXJ2, FOXN2, FRK, FYRD1, FZD3, G3BP2, GAB1, GAB2, GABARAP, GANAB, GATA6,
GATM, GLUD1, GNG5, GOLGA1, GOT2, GPR180, GRN, GTF2E1, GTF3C4, GTPBP2, H2AC21, H2BC8, HACD4, HCFC1, HCFC2, HDAC2, HECTD1, HERPUD2, HIPK1, HMGB1, HNRNPA1, HNRNPA2B1, HNRNPH2, HNRNPR, HNRNPUL1,
HOMEZ, HS3ST3B1, HSPA9, HYCC2, IFI44L, IGSF10, IL2RG, INTS6, IQCB1, IRF2, IRS4, ITM2B, ITPR3, ITSN2, KAT7, KATNAL1, KDM6A, KHDC4, KIF2A, KIF5B, KLHDC2, KLHL15, KMT2E, LACTB2, LAPTM5,
LARP1, LASP1, LATS1, LATS2, LCP1, LNPEP, LRCH3, LRRC41, LUC7L2, LURAP1L, LUZP1, MAD2L1, MAN1A2, MAP3K1, MAPK1, MAPRE1, MARCHF9, MARVELD2, MAT2A, MCC, MCL1, MED13, MED23, MED7, MGA,
MIEF1, MIER3, MITD1, MLF2, MOB3A, MS4A1, MSL1, MSRB2, MT-ND1, MT-ND4, MTCH2, MTPN, MXI1, MYDGF, MYH7, MYO3B, NAA11, NACA, NCAPD2, NCAPH, NCOA1, NCOA3, NEK7, NELFB, NFKB2,
NIN, NKIRAS2, NKTR, NSD2, NT5C3A, NUP210, NUP98, OSBPL8, OST4, PA2G4, PABPC1, PANK4, PARP1, PCDH7, PCDHGA1, PCGF2, PCIF1, PDE6D, PELI1, PFN1, PGLS, PGPEP1, PHF19, PHF20L1, PI4KA,
PIK3R6, PKN2, PLAG1, PLS3, POLDIP2, POPDC1, POU2AF1, POU2F1, PPIL1, PPM1B, PPP1R10, PPP1R11, PPP1R37, PPP2CA, PPP2R5D, PPP3CA, PPP3CC, PPWD1, PRDM1, PRDM4, PRICKLE2, PRMT9, PSMD10, PUS7, PWWP2A,
PYGO2, RAB2A, RAB5B, RAB8A, RAC2, RAPGEF2, RAPGEF6, RARA, RARS1, RASGRP2, RB1, RBAK, RBL1, RBM26, RBM27, RBM4, RBM47, RCHY1, RCOR1, REEP5, REPIN1, RETREG2, RGS6, RGS8, RIMOC1,
RMI1, RNF144A, RNF19A, RO60, RPAP1, RPEL1, RPS6KA1, RPUSD4, SARS1, SASS6, SBDS, SCARF2, SCO1, SDHB, SEC24B, SEC24D, SEMA7A, SENP6, SERTAD2, SESN1, SH3PXD2A, SH3RF2, SHISA5, SLAIN2, SLC15A3,
SLC23A2, SLC30A9, SLC38A2, SLC39A1, SLC71A1, SLC7A5, SLC7A6, SMAD1, SMAD3, SMC1A, SMG1, SMIM13, SMNDC1, SNRNP200, SNRPA, SNTB2, SNX10, SOCS4, SOX9, SPI1, SQSTM1, SRR, SRRM2, SRSF7, ST3GAL2,
ST8SIA4, STIL, STK38, STRADA, SYNCRIP, TAOK3, TBC1D31, TCAIM, TENT4A, TMBIM6, TMED8, TMEM245, TMEM39B, TMEM43, TMEM50B, TMEM64, TMEM94, TMOD3, TMPRSS3, TMTC2, TNKS2, TNRC6A, TNRC6B, TOMM20, TOMM34,
TOPBP1, TOPORS, TOR1AIP1, TOR1AIP2, TOX4, TPD52, TPM4, TRIM22, TSLIG3B, U2SURP, UBB, UBE2A, UBE2G1, UBE2J1, UBE2K, UBE2L6, UBE2M, UBE3A, UBL7, UBN2, UBQLN2, UBXN7, UCK2, USF3, USP19,
USP31, USP4, VAMP3, VKORC1, WASF2, WDR26, WDR77, WIZ, XPOT, XRCC3, YTHDF1, ZBTB20, ZC3H4, ZEB2, ZFAND5, ZFP36, ZHX1, ZIC2, ZMYM2, ZNF100, ZNF134, ZNF141, ZNF184, ZNF202, ZNF207,
ZNF217, ZNF260, ZNF280B, ZNF281, ZNF346, ZNF460, ZNF512, ZNF563, ZNF569, ZNF655, ZNF675, ZNF714, ZNF737, ZNF816, ZNF827, ZNFX1, ZNRF2
